Organism: Danio rerio
Source: Alliance of Genome Resources disease annotations
Evidence codes: IEA electronic annotation

Associated genes (1):
- hbba2 (hemoglobin, beta adult 2): implicated via orthology, IEA based on HBB (Hsa)

Further genes annotated to more specific terms (112):
- cyb5r2 (cytochrome b5 reductase 2)
- hbbe1.2 (hemoglobin beta embryonic-1.2)
- cttn (cortactin)
- mhc1uba (major histocompatibility complex class I UBA)
- tgfb1b (transforming growth factor, beta 1b)
- hk1 (hexokinase 1)
- gata1b (GATA binding protein 1b)
- gstm.2 (glutathione S-transferase mu tandem duplicate 2)
- cd36 (CD36 molecule (CD36 blood group))
- hbbe3 (hemoglobin beta embryonic-3)
- mhc1zca (major histocompatibility complex class I ZCA)
- cyb5a (cytochrome b5 type A (microsomal))
- gstt1a (glutathione S-transferase theta 1a)
- gstt1b (glutathione S-transferase theta 1b)
- piezo1 (piezo type mechanosensitive ion channel component 1 (Er blood group))
- apoba (apolipoprotein Ba)
- tgfb1a (transforming growth factor, beta 1a)
- cyb5r1 (cytochrome b5 reductase 1)
- c3a.3 (complement C3a, tandem duplicate 3)
- slc4a1b (solute carrier family 4 member 1b (Diego blood group))
- f2 (coagulation factor II, thrombin)
- gata1a (GATA binding protein 1a)
- cyb5r3 (cytochrome b5 reductase 3)
- gsr (glutathione-disulfide reductase)
- gch2 (GTP cyclohydrolase 2)
- cfb (complement factor B)
- c3b.2 (complement C3b, tandem duplicate 2)
- gpx1a (glutathione peroxidase 1a)
- mhc2dcb (major histocompatibility complex class II DCB gene)
- apobb.2 (apolipoprotein Bb, tandem duplicate 2)
- tnfb (tumor necrosis factor b (TNF superfamily, member 2))
- gstm.1 (glutathione S-transferase mu, tandem duplicate 1)
- atrx (ATRX chromatin remodeler)
- vegfaa (vascular endothelial growth factor Aa)
- si:zfos-411a11.2 (si:zfos-411a11.2)
- pgfa (placental growth factor a)
- ephb4b (eph receptor B4b)
- smtla (somatolactin alpha)
- mhc2dab (major histocompatibility complex class II DAB gene)
- c3b.1 (complement C3b, tandem duplicate 1)
- c3a.4 (complement C3a, tandem duplicate 4)
- hbbe1.1 (hemoglobin beta embryonic-1.1)
- hp (haptoglobin)
- slc4a1a (solute carrier family 4 member 1a (Diego blood group))
- alad (aminolevulinate dehydratase)
- cyp2y3 (cytochrome P450, family 2, subfamily Y, polypeptide 3)
- igfbp3 (insulin like growth factor binding protein 3)
- gpx1b (glutathione peroxidase 1b)
- tnfa (tumor necrosis factor a (TNF superfamily, member 2))
- mhc1zea (major histocompatibility complex class I ZEA)
- mhc1uma (major histocompatibility complex class I UMA)
- hbaa2 (hemoglobin, alpha adult 2)
- col1a1b (collagen, type I, alpha 1b)
- mhc2dgb (major histocompatibility complex class II DGB gene)
- hmbsa (hydroxymethylbilane synthase a)
- bfb (complement component bfb)
- mhc1zja (major histocompatibility complex class I ZJA)
- hbbe1.3 (hemoglobin, beta embryonic 1.3)
- pon1 (paraoxonase 1)
- ins (preproinsulin)
- il1b (interleukin 1, beta)
- mhc1zba (major histocompatibility complex class I ZBA)
- pecam1b (platelet and endothelial cell adhesion molecule 1b)
- mbl2 (mannose binding lectin 2)
- col1a1a (collagen, type I, alpha 1a)
- hbs1l (HBS1 like translational GTPase)
- hbbe2 (hemoglobin beta embryonic-2)
- hbae1.1 (hemoglobin, alpha embryonic 1.1)
- ppp1r15a (protein phosphatase 1, regulatory subunit 15A)
- cd40lg (CD40 ligand)
- cfbl (complement factor b, like)
- mhc1zda (major histocompatibility complex class I ZDA)
- apobb.1 (apolipoprotein Bb, tandem duplicate 1)
- c3a.2 (complement C3a, tandem duplicate 2)
- c3a.6 (complement C3a, tandem duplicate 6)
- mdfic (MyoD family inhibitor domain containing)
- klf1 (KLF transcription factor 1)
- hbae4 (hemoglobin alpha embryonic-4)
- hmox1b (heme oxygenase 1b)
- tert (telomerase reverse transcriptase)
- pgfb (placental growth factor b)
- apoeb (apolipoprotein Eb)
- hbl4 (hexose-binding lectin 4)
- il6 (interleukin 6 (interferon, beta 2))
- nppb (natriuretic peptide B)
- insb (preproinsulin b)
- mhc2d8.45b1 (major histocompatibility complex class II d8.45b1)
- hamp (hepcidin antimicrobial peptide)
- bcl11aa (BCL11 transcription factor A a)
- ephb4a (eph receptor B4a)
- ba1l (ba1 globin, like)
- f3b (coagulation factor III, tissue factor b)
- c3a.1 (complement C3a, tandem duplicate 1)
- pecam1a (platelet and endothelial cell adhesion molecule 1a)
- hmbsb (hydroxymethylbilane synthase, b)
- gh1 (growth hormone 1)
- hbaa1 (hemoglobin, alpha adult 1)
- lbr (lamin B receptor)
- f3a (coagulation factor III, tissue factor a)
- apoea (apolipoprotein Ea)
- hbba1.2 (hemoglobin, beta adult 1.2)
- smtlb (somatolactin beta)
- mhc2dbb (major histocompatibility complex class II DBB gene)
- mthfr (methylenetetrahydrofolate reductase (NAD(P)H))
- hbba1 (hemoglobin, beta adult 1)
- bcl11ab (BCL11 transcription factor A b)
- hbl2 (hexose-binding lectin 2)
- vegfab (vascular endothelial growth factor Ab)
- hbl1 (hexose-binding lectin 1)
- gch1 (GTP cyclohydrolase 1)
- hmox1a (heme oxygenase 1a)
- mhc1zfa (major histocompatibility complex class I ZFA)

Disease: hemoglobinopathy
A group of inherited disorders characterized by structural alterations within the hemoglobin molecule.
Identifier: DOID:2860
Synonyms: hemoglobinopathies
Parent terms: is a congenital hemolytic anemia
Child terms with annotated genes: sickle cell disease (74); thalassemia (63); methemoglobinemia (8); hemoglobin C disease (1)
